Organism: Homo sapiens
Source: Enrichr library BioPlex 2017
Set type: proteins that physically interact with the named protein or belong to its complex
Resource: http://bioplex.hms.harvard.edu/

Genes (10):
DLG3, KIF22, WDR45B, GNB1L, CTC1, STN1, VWA1, PDIA5, FBXL4, COL2A1

Gene list: CNPY2
